parathyroid hormone secreting cell
Homo sapiens, Harmonizome dataset TISSUES Text-mining Tissue Protein Expression Evidence Scores

Parathyroid hormone is secreted from cells of the parathyroid glands and finds its major target cells in bone and kidney. (BRENDA Tissue and Enzyme Source Ontology, BTO_0004712)

Set type: tissue
Association: protein-tissue associations from automated text-mining of biomedical literature
Measurement: association by text-mining

Genes (67):
- PTH (parathyroid hormone)
- CASR (calcium sensing receptor)
- VDR (vitamin D receptor)
- GCM2 (GCM transcription factor 2)
- FGF23 (fibroblast growth factor 23)
- CHGA (chromogranin A)
- KL (klotho)
- NPSR1 (neuropeptide S receptor 1)
- PTHLH (parathyroid hormone like hormone)
- MEN1 (menin 1)
- CALCA (calcitonin related polypeptide alpha)
- ANXA2 (annexin A2)
- CSDE1 (cold shock domain containing E1)
- CARS1 (cysteinyl-tRNA synthetase 1)
- CYP27B1 (cytochrome P450 family 27 subfamily B member 1)
- CCND1 (cyclin D1)
- POLI (DNA polymerase iota)
- PCNA (proliferating cell nuclear antigen)
- LRP2 (LDL receptor related protein 2)
- CHGB (chromogranin B)
- MGAM (maltase-glucoamylase)
- GC (GC vitamin D binding protein)
- GNA11 (G protein subunit alpha 11)
- KNTC1 (kinetochore associated 1)
- PTH1R (parathyroid hormone 1 receptor)
- ALX1 (ALX homeobox 1)
- CGB7 (chorionic gonadotropin subunit beta 7)
- CGB5 (chorionic gonadotropin subunit beta 5)
- CGB3 (chorionic gonadotropin subunit beta 3)
- CGB8 (chorionic gonadotropin subunit beta 8)
- DNAH8 (dynein axonemal heavy chain 8)
- DEFA1 (defensin alpha 1)
- PLCB3 (phospholipase C beta 3)
- AIRE (autoimmune regulator)
- CALM2 (calmodulin 2)
- CALM3 (calmodulin 3)
- CALM1 (calmodulin 1)
- MTDH (metadherin)
- ALPG (alkaline phosphatase, germ cell)
- ALPL (alkaline phosphatase, biomineralization associated)
- ALPP (alkaline phosphatase, placental)
- LECT2 (leukocyte cell derived chemotaxin 2)
- BGLAP (bone gamma-carboxyglutamate protein)
- RPE65 (retinoid isomerohydrolase RPE65)
- MKI67 (marker of proliferation Ki-67)
- KHSRP (KH-type splicing regulatory protein)
- ENG (endoglin)
- CYP2R1 (cytochrome P450 family 2 subfamily R member 1)
- DNTT (DNA nucleotidylexotransferase)
- RET (ret proto-oncogene)
- NKX2-1 (NK2 homeobox 1)
- CDKN2C (cyclin dependent kinase inhibitor 2C)
- ITPA (inosine triphosphatase)
- FDXR (ferredoxin reductase)
- FGFR1 (fibroblast growth factor receptor 1)
- GNA15 (G protein subunit alpha 15)
- GRM8 (glutamate metabotropic receptor 8)
- FOXN1 (forkhead box N1)
- GNAQ (G protein subunit alpha q)
- CNOT8 (CCR4-NOT transcription complex subunit 8)
- CDKN2D (cyclin dependent kinase inhibitor 2D)
- F10 (coagulation factor X)
- CDKN1B (cyclin dependent kinase inhibitor 1B)
- CRABP1 (cellular retinoic acid binding protein 1)
- CCND3 (cyclin D3)
- OCM2 (oncomodulin 2)
- EDN1 (endothelin 1)
